# Regulation of Intrinsic Apoptotic Signaling Pathway by P53 Class Mediator (GO:1902253)

Organism: Homo sapiens
Source: Enrichr library GO Biological Process 2026
Set type: genes annotated to a Gene Ontology biological process
Resource: http://www.geneontology.org/

Genes (13):
PPEF1, PDCD5, PRKN, MYC, RPS7, TP53BP1, MDM2, PTTG1IP, MSX1, UBB, EIF5A, ARMC10, KDM1A
